lin-37 (uncharacterized protein) (part 1 of 2)
Caenorhabditis elegans, GTRD 18.06

Method: at least one ChIP-seq meta-cluster of the factor in the promoter, -1000 to +100 bp from the transcription start site

Bound genes (3214):
prp-18, misc-1, rrf-3, lin-12, rab-11.1, R10E11.12, snpc-3.4, tir-1, D1065.7, Y49G5B.5, hxk-3, daao-1, R05H5.3, gei-14, mir-2207, C47G2.6, spo-11, slc-25A46, tdpt-1, set-2, dnj-12, C45G9.2, M01E5.2, ung-1, C36B1.16,
daf-18, Y54F10BM.20, chaf-1, rde-3, gcn-2, npp-22, ecps-1, gut-2, srh-18, pfd-5, M01F1.9, thum-1, 21ur-3995, 21ur-4586, pars-2, dcr-1, scpr-1, jmjd-4, gsox-1, C06A1.4, 21ur-12423, wah-1, jmjd-1.2, atad-3, syf-1,
atl-1, F56F3.10, rib-2, scc-1, Y116A8C.30, cpsf-1, C29E4.13, F27D4.4, T07F10.3, 21ur-9333, chd-1, Y37A1B.330, F39G3.3, fli-1, acdh-3, orc-4, F40H6.6, Y57A10A.13, mtcu-2, ahsa-1, C42D4.18, xnp-1, rsp-1, fbxc-44, ddx-46,
K06H7.2, snx-3, calu-2, col-101, F59E12.14, mter-4, rps-27, F27C1.17, smc-6, B0250.5, ceh-38, F13B12.1, xpo-2, B0412.7, F39H2.3, C27C12.4, Y53C10A.16, efl-1, Y39G8B.2, tcab-1, let-92, C06A5.2, ctns-1, Y48A6C.4, cogc-4,
F39H11.1, cdk-8, sec-61.A, linc-92, hsp-4, ndk-1, eif-3.C, ztf-3, sec-61.B, hst-2, cup-2, K07H8.14, swsn-6, hmg-1.2, C30B5.2, Y42H9AR.1, ani-1, ced-2, egl-30, lem-2, ergi-3, smc-4, W03F9.2, dnsn-1, 21ur-10927,
T28D9.13, fbxa-42, B0205.9, T10E9.8, smg-1, Y54E10A.11, nse-4, F40D4.17, cert-1, K07D4.2, lpd-9, cfim-1, cisd-3.2, W02D9.2, dut-1, K10B3.5, F26A3.7, ego-2, tsen-34, disl-2, sut-1, Y66D12A.16, F32B6.14, hus-1, alh-1,
Y54G9A.16, F59C6.15, cye-1, gmn-1, isw-1, Y73B6BL.29, R05G6.5, bmk-1, air-1, moag-4, W04A8.1, ets-6, cdk-11.1, gly-7, mdt-22, C47D12.2, C09G5.7, Y69A2AR.1, trap-2, rpb-10, ucp-4, snpc-4, slr-2, nrd-1, zipt-1,
epg-8, wht-3, F08G2.14, T04C12.18, rae-1, F30F8.10, tag-280, clec-75, pix-1, Y75B8A.39, rpt-1, sld-2, Y38F2AR.3, fkb-6, linc-60, eea-1, C08B11.13, F49D11.t2, C17C3.22, dnj-13, abhd-14, H37A05.5, F56D5.4, K06A5.2, F52E10.8,
W08F4.10, sls-2.9, mdf-2, D2089.8, sur-2, spat-1, Y54E5B.2, hcf-1, tasp-1, F13H8.2, abce-1, cox-4, cls-2, golg-4, mei-1, 21ur-12279, Y39A1A.21, R160.11, rad-8, R12C12.6, zen-4, M01H9.3, cox-5A, unc-69, pdhk-2,
F33G12.7, bub-1, ZK795.3, H06I04.9, F32E10.10, acin-1, T02B11.8, thoc-7, lrk-1, ints-2, sdc-1, emb-1, bath-5, 21ur-12373, cdc-7, tmed-3, 21ur-7304, zipt-2.4, Y77E11A.7, haps-1, knl-1, mif-1, Y71H2AM.3, M01F1.4, uaf-2,
ZK637.6, polk-1, W03B1.9, 21ur-1133, xbp-1, skr-17, nas-36, larp-5, F44E7.17, Y49F6B.2, xnd-1, F32A11.1, gcna-1, pro-1, C45G9.11, lsm-5, C03H5.3, ubc-9, T27E9.2, mec-6, utp-20, Y37D8A.28, mrpl-45, lipt-1, C15C8.4,
dsb-1, par-5, Y41E3.8, vps-15, F54C9.14, gpap-1, mcm-5, sdhd-1, snr-7, C45B11.8, marb-1, arx-5, 21ur-12499, 21ur-6862, mtm-10, kle-2, Y50D4C.2, rotr-1, C04A11.2, E02D9.1, ash-2, ile-1, hrpa-1, Y71A12B.30, ttc-5,
Y105E8B.7, mrps-25, F11A10.6, W02F12.11, cyn-12, rsa-1, penr-1, mut-7, spk-1, acs-13, C31E10.5, F58G1.2, aps-3, alg-5, Y4C6B.7, ddx-15, R08D7.4, rbc-2, npr-30, mrps-6, C54D10.10, pcn-1, tos-1, F43G6.16, T12G3.2,
cdk-11.2, spat-2, ppfr-2, mrps-7, arx-2, Y54G11A.2, his-67, snrp-3, F54D8.8, Y67H2A.10, F10E9.4, W10C8.8, 21ur-1389, cec-3, Y105E8B.15, 21ur-10432, F27C1.2, rplp-0, fib-1, dbt-1, rec-1, F44E7.9, pas-6, F55F10.1, erm-1,
Y53F4B.11, mir-8205, metl-6, rpa-1, wdr-20, F25H2.4, rps-3A, F52D10.9, rpl-38, rab-1, dcaf-1, C51F7.4, mnat-1, znf-236, Y65B4BL.3, trm-2A, 21ur-11261, trpp-6, sar-1, uncp-18, chc-1, Y37E3.27, dlst-1, Y41C4A.11, F19B6.1,
C04G6.6, sart-3, xpb-1, rps-28, usp-4, col-45, cit-1.1, sms-2, dlat-2, rpl-7, 21ur-9710, sqv-4, B0491.t1, B0207.6, ccm-3, mrp-5, ife-3, eat-2, mrps-34, F37D6.3, isp-1, metl-1, rpa-2, perm-5, F38A1.8,
lpd-3, tmem-107, miro-1, cyn-11, W04B5.3, CD4.11, vnut-1, dbd-14, exo-1, eor-1, sel-1, nurf-1, nstp-10, B0041.5, C16H3.6, cox-14, C46F11.4, mcm-4, cyl-1, cox-6B, F26H11.4, acs-19, F44E5.13, pvf-1, saeg-1,
mrps-24, orc-3, F09C8.3, F54D8.6, wve-1, nubp-1, hcp-6, ZK643.2, gla-3, K08F11.7, F58G1.11, pas-3, lsd-1, T25D1.3, M106.6, F23F1.5, Y116A8A.6, C47G2.3, snap-1, mecr-1, atg-9, tmed-4, F27D4.7, T12G3.10, sec-61.G,
K03H1.7, cav-2, ZK370.11, ing-3, hmgr-1, ciao-1, atg-16.2, 21ur-15061, pqn-59, F54H12.9, sco-1, F53G12.15, Y71A12B.31, rps-18, C17H12.2, Y54G9A.7, sop-3, prp-19, idh-1, Y39E4B.5, gcy-28, gpa-9, fbxl-3, Y71F9AR.2, glh-2,
F25D7.11, Y45F10D.7, tbx-8, C01G10.7, Y67A10A.13, ndua-8, 21ur-7109, men-1, mlc-5, F22E5.9, K02F3.2, nucl-1, eelo-1, Y47H9C.14, swsn-2.2, thoc-3, lst-4, W03F8.4, npp-20, F52D10.12, vps-4, Y57G11C.1145, npp-6, F28C1.1, crh-2,
mtrf-1L, skpt-1, snt-2, Y65B4BR.10, plk-1, figl-1, rde-2, hinf-1, nrde-4, F26F2.7, 21ur-13410, Y37A1B.337, skih-2, Y69A2AR.28, kars-1, C56C10.14, F28D1.13, rpl-15, B0524.6, let-630, nduv-3, taap-1, ZK632.10, cox-11, srd-4,
tcer-1, R53.11, Y41D4A.6, pptr-1, rpt-4, F20H11.4, D1007.3, Y94H6A.5, C27F2.9, Y54G2A.58, T03F7.14, evl-14, nap-1, bli-4, syf-3, fahd-1, Y69A2AR.18, F40F9.15, pas-7, C37A5.7, F26E4.16, dap-1, ndua-5, mtg-1, Y54G2A.12,
Y74C9A.6, abtm-1, F54D10.5, T02E1.2, ndua-13, hcp-2, T10E9.2, C27F2.10, mrpl-1, C16H3.t1, Y54G2A.40, cdgs-1, pfd-6, ima-1, Y75B8A.56, cct-6, puf-9, cdk-2, C46A5.6, F39B2.13, cdk-1, Y45G5AM.4, pri-1, ldp-1, cept-2,
ssl-1, nhr-101, abhd-12, spot-1, 21ur-1697, C27C12.1, Y65B4A.8, nuo-1, ostb-1, zyg-9, lotr-1, tag-353, ccz-1, K01G5.11, gob-1, Y48A6C.6, hmg-12, K02F2.11, patr-1, M106.8, B0336.14, Y113G7C.2, ndx-6, F35G12.7, F54D8.7,
cyn-15, hrpk-1, Y37A1B.331, vps-72, W03C9.2, F15A4.2, B0491.6, mcm-7, C15C8.5, memb-2, rpn-13, K08F4.14, F11H8.8, Y43F8C.7, Y37D8A.2, 21ur-5831, smu-1, ceh-99, T07E3.3, C34C12.8, Y48G9A.7, T27F6.6, let-418, sike-1, Y48C3A.20,
panl-2, 21ur-4571, linc-18, T03D3.5, C55A6.12, mre-11, D1007.22, sin-3, C03H5.5, atp-2, exos-2, W03H9.2, F13G3.6, pqn-87, prp-9, paqr-1, dxbp-1, Y39A3CL.7, T07F8.4, W08E12.7, dlat-1, gsa-1, fbxa-26, aps-1, cec-5,
rbm-42, abcf-1, ran-3, T19B4.5, nyn-2, cct-8, F09E5.10, teg-4, Y54G9A.12, mib-1, mrpl-2, pas-4, F46E10.14, kbp-4, ZC123.1, sec-12, spdl-1, rpl-17, paqr-2, epg-5, VY10G11R.1, sftb-6, Y37E3.21, F08B6.6, hrpf-1,
C55B7.11, hmgs-1, D2096.14, prmt-9, aly-3, rgs-5, msh-5, cit-1.2, clec-104, Y71G12B.30, rde-1, emc-6, F54A3.10, vrp-1, fbxa-90, mir-4934, ZK1248.19, lin-25, kin-35, nop-1, dohh-1, Y32G9A.2, rbm-39, Y53F4B.54, ZK945.13,
attf-3, T09A5.15, rps-27A, him-6, dna-2, Y53F4B.44, ZC404.1, pptr-2, W01G7.4, C43G2.t1, zig-11, Y41E3.459, F41H10.4, npp-5, F37A4.2, B0250.14, nrde-2, F09E5.3, lin-54, rps-21, vtip-1, taf-6.1, spd-1, 21ur-11622, T27A8.8,
rpn-7, Y92H12A.5, Y57E12AL.6, 21ur-9266, bath-36, 21ur-11631, emr-1, rnr-2, ril-1, timm-23, ctnb-1, viln-1, ran-4, Y44A6C.4, nhx-8, Y18H1A.8, sgt-1, Y92H12BR.2, C37H5.16, prmt-1, F08B6.1, Y50D4A.6, ubxn-2, cash-1, tofu-2,
aco-2, rpl-11.2, imp-2, bir-1, set-21, mksr-2, F33H2.2, vps-32.1, T07A9.15, sly-1, usp-39, C53A5.18, Y38F2AL.6, Y23H5B.7, Y51H7BM.2, cct-3, rpl-36, F25H2.15, his-32, K09B11.12, fdx-2, rbpl-1, Y40B1B.7, icln-1, cul-3,
isy-1, ubql-1, B0491.t2, 21ur-13866, 21ur-12557, E03H4.9, strl-1, R151.12, Y47D3B.14, cap-2, sars-2, mir-354, F14E5.2, cyc-2.1, hsp-90, nhr-142, enu-3.2, F25D1.7, Y38F2AR.16, K05C4.7, sqd-1, gars-1, ceh-93, Y92H12BM.1, F56F3.11,
F56H11.11, eif-3.J, Y23H5B.10, T10B5.3, F26F4.14, smo-1, lgg-1, K07D4.1, W04A8.2, ZK512.4, F59C6.18, tufm-2, blos-4, par-3, nud-1, ucr-2.3, pals-16, rpl-6, madf-11, exo-3, rfc-4, nol-6, npp-18, ZC477.3, cmtr-2,
cyn-3, eif-3.B, clec-87, F55A3.7, bud-31, Y24D9A.10, Y57A10A.3, F49E2.5, Y48B6A.21, ZK858.6, sec-31, rplp-2.1, ile-2, mir-228, gap-3, F10E9.11, mif-3, rpl-5, gex-2, Y38E10A.24, tbcd-1, Y104H12D.2, intk-1, mex-1, hrpf-2,
fncm-1, cyb-1, K07C5.2, golg-5, W05B2.8, mzt-1, lst-6, dao-5, F21D5.7, rpl-27A, 21ur-7586, Y37E11B.6, eri-7, asg-2, mrt-2, C16A11.2, mrpl-11, C16C10.13, T26A8.6, eif-2A, gclm-1, lep-2, prp-8, npp-16, B0546.4,
crld-1, K05C4.2, parp-1, ugt-12, T24H10.1, aspm-1, W07E6.5, act-1, 21ur-12798, C14B1.7, T15B7.15, R06C1.4, Y37B11A.3, B0511.12, vps-20, mdt-6, acdh-13, K07B1.7, D2024.4, luc-7L3, snr-1, rps-23, tkt-1, rpl-22, Y71F9AL.19,
ippk-1, vha-14, ubh-4, maph-1.3, C08F11.6, dnj-10, icd-2, par-1, Y106G6D.5, snr-2, Y38A10A.7, cyn-7, unc-50, 21ur-3716, nuo-2, dli-1, srx-11, W09G12.7, rnr-1, cpf-2, F54A3.6, asg-1, Y37A1B.336, tsn-1, him-10,
Y55F3BR.1, F08F8.10, C08F11.7, mccc-1, set-26, 21ur-15030, klp-16, C18D11.3, K07C11.11, clec-50, uba-5, Y39B6A.13, pisy-1, T03F1.12, C56C10.15, gfi-3, R11D1.2, mus-81, rpl-35, Y82E9BR.27, mrpl-16, gyg-2, mir-353, bir-2, nos-3,
his-31, fzo-1, cpi-2, pkhm-2, K08F11.6, F25H8.2, pab-1, ilkp-1, fbxa-124, D2092.12, lrpr-1, K08D12.3, R53.4, cox-10, lem-4, hyl-1, gly-9, T10B5.13, pif-1, H14E04.2, T24H10.4, Y47H9C.8, mcm-3, cls-3, spn-4,
bub-3, nola-3, wdr-60, 21ur-13808, tag-281, F22G12.4, T10B5.4, C44B7.11, adal-1, F54D5.22, eif-3.G, R09B3.6, grif-1, Y32H12A.8, abcf-3, Y53G8AR.6, mcm-10, sftb-1, Y71F9AM.7, smr-1, eef-1A.2, F23H11.5, hcp-3, gfl-1, B0336.16,
frl-1, lst-5, 21ur-12960, F44B9.8, 21ur-13301, atg-4.1, tag-342, ruvb-1, C01G8.10, trmt-10A, ribo-1, R11A8.1, fbxb-85, fntb-1, Y73B3A.4, F20D12.10, C15C8.11, efr-3, vps-37, chch-3, mrpl-12, K01G5.10, Y47G6A.3, eif-2gamma, fbxc-39,
iff-1, Y105E8A.20, sep-1, exos-4.1, tat-4, pcmd-1, vps-51, 21ur-2272, sam-4, psf-2, mlcd-1, lin-46, pas-5, cey-3, lem-3, cmt-1, F13G3.10, mdh-1, lelo-1, cyk-7, F36H1.13, 21ur-11180, dhhc-7, wdr-48, C47E8.4,
sri-5, mig-22, gldi-8, dph-2, hsp-16.41, T04C12.24, F43H9.3, C15F1.14, upp-1, kbp-5, exos-9, ehbp-1, T05H10.1, mars-1, ZK1320.9, ubc-7, ric-8, dpm-3, ceh-62, Y37D8A.25, F32H2.10, T09B4.2, rpoa-2, rde-8, F21D9.1,
tiar-1, sdz-1, swsn-7, Y48A6C.1, F07H5.5, F28F8.9, C49A9.10, Y40H7A.15, mes-2, mrps-15, snpc-1.1, cisd-3.1, T22C1.12, Y46G5A.40, ska-3, cas-1, gtsf-1, fnta-1, R11F4.1, rpc-1, ran-1, smn-1, supr-1, rpn-12, rack-1,
gld-3, tex-2, Y48G8AL.17, rab-5, C37H5.15, C03C10.7, fkb-7, R10D12.13, ddp-1, sel-5, K07C5.3, F31E3.10, 21ur-10216, exoc-8, Y39B6A.49, pigb-1, wdr-54, F54C9.12, R04E5.t1, R11.t1, mau-2, ZK370.10, mir-4936, rncs-1, manf-1,
W09D6.1, rpl-24, rnp-2, hrde-1, T28F4.4, dvc-1, C54C6.9, nspc-17, K11H12.8, F54C9.17, dnj-11, wrb-1, C25A1.16, prx-19, C36E6.2, Y17D7C.3, pdtf-1, such-1, enpl-1, rpn-1, sna-1, C01H6.10, Y38E10A.33, F32D8.13, W09G3.8,
nduf-9, ints-3, F36A2.9, cpt-2, F10E7.5, popl-7, Y44A6C.1, rpl-34, scyl-1, Y54E10BR.2, dhs-11, rha-2, rps-15, linc-27, Y41C4A.30, snr-4, snf-6, rplp-2.2, tofu-7, fmo-5, 21ur-15491, taf-4, stip-1, cox-6A, klp-19,
Y82E9BR.19, hpo-29, mel-46, pnpt-1, C34G6.12, Y47D3A.1, metr-1, mes-6, F37A4.1, T24B8.3, Y66D12A.7, unc-85, F13D12.5, eif-2Bgamma, vha-1, Y38F2AL.12, rpn-3, chaf-2, srh-170, cwc-15, ZK20.9, elb-1, mbf-1, DL2.2, clec-196,
F54D5.9, nifk-1, Y55F3AM.9, T25G3.3, scc-2, R01H2.8, tbc-14, mam-2, T26E3.4, nfi-1, mel-32, lron-10, C55A6.10, sup-46, mlh-1, rcat-1, aptf-2, gad-1, cus-2, spr-2, C35B1.2, his-62, F54E7.10, R08D7.8, dad-1,
F25F2.1, C14B9.15, T22D1.19, T24B8.7, M117.3, btf-1, 21ur-13673, C06A5.3, rpr-1, 21ur-4781, C51F7.3, cyc-1, dnj-7, cest-5.1, Y17G7B.25, slmp-1, T21B10.4, rpl-23A.2, K11D2.4, 21ur-14724, npp-9, dot-1.1, rnf-1, 21ur-9750, mrpl-47,
rcor-1, pir-2, F54H5.10, pbrm-1, chmp-7, smrd-1, rtcb-1, Y32B12B.2, smgl-2, lsy-12, cyb-3, dagl-2, eri-5, nhr-78, 21ur-4847, gly-10, inx-22, Y95D11A.t1, M117.12, scc-3, eco-1, C08H9.16, C25A11.2, C29E4.15, npp-12,
ints-5, ints-4, B0495.5, pnn-1, jmjc-1, sod-1, Y110A2AR.1, F25D7.9, rpl-4, Y38E10A.t1, atg-18, 21ur-12202, ostd-1, AH9.7, 21ur-3255, nstp-5, erd-2.2, mog-4, set-1, Y71H2AM.20, rpl-10L, ssb-1, K07E8.13, rpl-41.2, fbxc-14,
dhhc-4, tbck-1, col-38, F57C9.4, kel-3, brc-2, 21ur-11168, R04F11.2, ddx-17, arle-14, dph-3, B0041.8, F59A6.11, rom-5, gmps-1, bra-2, xrep-4, C26F1.3, Y54E5A.5, D1065.6, Y43F4B.10, cdk-9, Y87G2A.18, tsr-2, npp-3,
Y87G2A.1, T28F2.2, mrps-9, gpr-2, F25D1.11, syp-1, mat-1, mix-1, fkb-1, rab-18, Y75B8A.19, ints-6, F29G9.10, glel-1, R06F6.13, pqn-20, lsm-7, lin-36, kin-14, coa-5, mev-1, pdi-3, ced-10, dnj-20, Y53G8AM.8,
Y41D4A.4, sls-2.1, rpl-23, F58B3.6, F33H2.3, rps-10, hda-6, pbs-3, Y75B8A.31, npp-1, teg-1, puf-12, Y53C12B.8, did-2, emb-5, K04G2.15, R02F2.4, capg-2, F40H6.2, M18.6, T11G6.5, F54D5.2, F57A10.2, pdi-6, F13H10.8,
rfc-1, hip-1, K09E3.2, ZC328.5, F23H11.2, Y39A1A.22, VF15C11L.1, Y65B4A.2, trr-1, arf-6, eif-2Balpha, ppm-1.H, 21ur-692, rpl-39, cdt-1, C45B11.9, C37A5.12, cel-1, rpac-19, imb-1, hgap-2, Y69A2AR.39, cey-4, gcp-2.1, Y37E3.20,
F43C11.14, 21ur-15547, fog-1, usip-1, prel-3, srx-93, linc-8, endu-1, Y53G8AR.1, D1046.2, F53G12.12, C55A6.1, R04F11.5, nprt-1, chn-1, dock-11, dib-1, msh-2, cogc-2, sym-4, C34B7.1, ZC262.2, R07E5.7, mxl-2, C08F8.13,
T06D8.9, tif-1A, cogc-8, F53E10.6, C29A12.9, nuaf-1, F29D10.7, ZK484.6, K04F10.1, F54D5.18, metl-17, K11H12.12, T23H2.3, prp-40, T19A6.1, gsr-1, Y23H5A.9, eif-3.E, ufd-2, pifk-1A, F42A10.5, F29A7.3, pcaf-1, atm-1, T06D8.12,
C15H11.11, agt-2, H41C03.3, pbs-2, crn-1, spe-39, C03H5.6, nsph-1.2, Y54G9A.5, tmed-12, mrps-16, hyls-1, math-1, rod-1, cmtr-1, linc-131, F38B7.3, pipp-4P, nmat-2, polq-1, F12F6.13, prp-6, anr-14, F08F3.8, C06A6.2,
ech-5, hcp-1, F19F10.11, 21ur-13511, rsr-2, T24B8.21, rei-1, Y106G6H.16, usp-3, Y61A9LA.10, sds-22, cars-1, dhs-3, crh-1, T26C11.10, npp-11, perm-3, aars-2, rad-23, C18E9.5, cct-4, fbxa-39, C01B10.9, R07E4.3, rpb-8,
bag-1, hel-1, mca-3, mtm-9, clp-2, Y39B6A.74, uev-1, B0361.3, ubc-3, piit-1, Y50D4A.3, pdr-1, ceh-39, ucr-2.2, F54D5.5, sys-1, Y48G8AL.18, T06G6.13, T26C11.4, abi-1, pfd-3, ztf-28, eef-1B.1, K02E7.12, npp-8,
21ur-13274, mrps-18A, rer-1, micu-1, rps-4, rbm-28, tag-267, pqn-80, F56B3.11, C24H12.4, nyn-1, rps-7, D2023.6, ggtb-1, 21ur-13177, mdh-2, C26F1.13, him-1, atg-3, wht-7, ubxn-1, ctf-8, atp-1, C53H9.2, rpl-41.1,
glr-6, R186.3, rpn-8, ubl-5, swsn-9, C18D4.6, ZK973.8, mrps-21, zip-4, C13C4.12, adk-1, lea-1, F56C11.3, rsp-2, B0041.9, ima-2, srpa-72, golg-2, R07H5.12, C54G4.7, daf-15, let-49, tre-1, fzy-1, F40F4.7,
rnh-2, zyg-1, ttc-37, C47G2.4, vps-33.1, T02G6.t1, ttll-4, Y75B8A.18, fipp-1, rde-12, arx-6, srpa-68, maa-1, nit-1, tbc-9, T28A8.6, K10G6.9, piga-1, F53F8.5, Y37E11B.16, C09H10.13, hut-1, ZK643.5, hpo-9, gtnt-2,
dkf-2, 21ur-12756, ceh-83, C29A12.1, lin-13, C06A1.9, M04F3.2, skn-1, swsn-3, F40F11.6, rad-51, cdc-6, Y82E9BR.3, pgam-5, cgh-1, pas-1, pqn-21, sftd-3, ptp-1, mcm-6, Y38F2AR.12, mrpl-17, F28F8.7, dpy-30, Y48C3A.25
